# hsa-miR-3658

Organism: Homo sapiens
Source: Harmonizome dataset TargetScan Predicted Conserved microRNA Targets
Set type: microRNA
Association: target gene-microRNA associations predicted using conserved miRNA seed sequences
Measurement: association by computational motif search

Genes (894):
PTGR3, DNAJC2, TRAPPC2, SBDS, ECT2L, CLCN2, FOSL2, UBLCP1, SHMT1, SPRYD7, RICTOR, LONRF1, DCBLD1, LDLR, CCL8, TMCC3, GOLGA7, SLCO3A1, TMEM131, CREB3L2, NME5, DUT, ABAT, SOX30, CYFIP2,
PPM1E, POU5F1, KRIT1, ISL1, PFDN4, BTG3, VANGL2, SMARCE1, PLEKHH2, ICE1, BCOR, FAM162A, TVP23C, ANKDD1A, HACD1, HMCES, UBE2K, PLPPR5, PAXBP1, EFNB2, TVP23B, ZNF34, RNF157, PIEZO2, PRKAR1A,
TPSG1, LMAN2L, NUP98, KLC4, GDF6, RPRD1B, CLLU1-AS1, UNC79, QNG1, ARFGAP3, FGF7, ZNF280D, GABPA, B3GNT2, MTF2, PDP1, CUL2, RB1, ABI2, LACC1, IL22RA2, ZMPSTE24, KCNB2, ELL, RBM14,
PUS10, GEM, FBXO38, IQCH, RFX1, ELAVL2, UBE3C, LRP6, PNISR, DDX43, ZDHHC15, MCTS1, TMEM132E, MATN4, MFSD6, NAA15, CKAP4, HAPSTR1, ARPC1B, SRI, SNX10, WDR45B, CCDC89, CLIP4, CILK1,
CLMN, CHMP1B, POC1B, GPC2, MKLN1, PLEKHA5, PEX3, PPM1A, KIF3A, NASP, SASH1, PTMA, GABARAPL2, PGM3, ZC3H7B, TRIM58, SPAST, SLC5A8, HNRNPF, INSM1, SLC16A4, TNFSF15, FAM107B, HCFC2, LSM7,
GALNT2, FNBP1L, AKNAD1, SLC25A31, FOXJ2, SNX7, GSK3A, CELF2, AHCYL2, SYF2, PARM1, SLC22A2, DPYSL2, CACNA1C, FBXO45, KIF1B, EIF2S3, NUTF2, COL4A1, MEOX1, ICMT, OTP, RHEB, RUMY2, DNAJC5G,
NTRK3, RUMY4, PRTG, ZDHHC9, CYP20A1, ZFY, SRRM2, CTDSPL, MVB12B, SETBP1, AMN1, NUP153, COCH, CNRIP1, PLCB1, C1orf174, RUMY1, PCNX4, BRD3, UBIAD1, DRAP1, GRIA1, FUBP3, KSR1, TMEM43,
ADCY1, CASKIN1, UBFD1, LMAN2, GLIPR1, HNRNPD, GPC5, NPR3, PLEKHH3, RAB3B, CARNMT1, CCDC25, RAB6A, SBF2, ARL5B, CADM1, MAPK4, COL4A2, NRXN1, SYBU, DCDC2, ISOC1, CDCA4, CYTIP, HLF,
LYSMD1, GGT7, HIF1A, CAST, EBF2, SNX6, MRPS27, EPHB4, NCBP3, TOB2, PLCG2, EPAS1, CFHR1, ZIC2, BTLA, TDP1, SYT10, SNX9, ZBTB46, NCOA2, CLK4, AMIGO2, SEC23IP, PCDH19, SEPTIN11,
ARHGEF10, GALK2, PABIR3, FBXO30, ATRNL1, TNFAIP3, CCDC122, MAPKAP1, DNAL1, UNKL, CNTN2, TCP11L2, SPRED2, NKRF, RPRD1A, VPS33A, LAMP2, PRCC, HSPG2, PLA2R1, BTBD7, SYPL1, ATOH7, ATG4B, ETNK1,
TWF1, SMAD3, TPBG, FOXN2, NLGN3, FGFR2, RAB8B, SOS1, RCBTB1, HMGB3, TMEM184A, B3GALNT1, PAX3, AMMECR1L, CD55, PLCXD3, MARS2, EPHA5, ZBTB1, INTS6, HIGD1A, MAP1LC3B, SNX16, KRAS, LRATD2,
SCAMP1, CEP97, GRIN3A, PGAM5, MCUR1, ARLN, ZMYND11, IFT81, TMEM255A, FCHSD2, BRINP2, RNF44, TMEM100, NEDD4, CEP44, CBX7, SLC7A11, RO60, CNKSR2, UNC5C, TSLP, ABHD17C, CRKL, VSTM2A, SRPK3,
SYT16, PAIP2, MAPK6, VPS26B, RTN4R, ZCCHC10, NDRG1, CRY1, DCLK1, LRRTM2, PEX5L, API5, IDH3A, LIN7C, CHORDC1, ABL2, GREM2, SLC6A15, TRIP4, ARHGEF7, C1orf198, LMO7, C1orf21, ETS1, DOCK1,
ARL6IP1, MBNL1, KCNK12, ZBTB44, MSN, NBEA, CTH, CD1E, OGFOD1, RBM47, LIN54, LRP4, NSUN5, AUTS2, SCAF8, UBE2L3, DGCR2, FSTL5, VEGFA, SCHIP1, PGGT1B, CTPS1, IQCJ-SCHIP1, USP9X, USP9Y,
PARP12, TET1, SPCS3, ZNRF2, YWHAE, CTNND1, PRKN, STX16, LSM12, CAPN12, ZC3H7A, SEPTIN3, SMARCC1, CISD1, MBTPS2, FYTTD1, CCP110, DNAJC3, TTC28, FAM131A, INO80, ARGLU1, GPR155, HUWE1, YIPF5,
BHLHE22, NABP1, DCUN1D5, EIF4G2, FAM120A, LIN52, SPTSSA, RAD50, TMEM184C, KCNQ3, BLOC1S2, HIVEP2, ZNF618, GNS, CPNE3, SLC15A1, CNOT4, ATRX, ENTPD7, MICU3, BET1, GRHL2, ACVR2A, MFSD8, MED13,
MORF4L2, MAPRE1, C17orf75, KALRN, SUZ12, DCAF5, CPOX, MARCHF4, WWC1, FAM131B, UQCC1, MPP7, CDH12, NIPBL, AP3M1, PHACTR2, PPP4R3A, NECAB1, SMAD5, GALNT1, DNAJB4, SOS2, TENM3, REPS2, UBE2D1,
MIPOL1, MBOAT2, ESRRB, FNIP2, NAV2, ZNF711, GNB4, RAD23B, P4HA1, OSBPL10, FAM13C, DDX46, MYO9A, KIAA0408, FLRT2, CD109, ATAD2, AMPD3, KAT7, TSN, UBQLN2, PHF21B, ZNF609, FCGR2B, ARL4A,
PLPPR4, PTGDR, SLC11A1, ACER3, CSNK1A1, MEX3D, RHOQ, ZNF652, YAF2, ZNF106, CYRIB, LARP1B, HES1, G2E3, DIP2C, ERP44, HIPK2, SUV39H2, SLC23A2, AGFG1, MBD4, NR2F2, N4BP1, NFYB, PRELID2,
GPR88, NUFIP2, FBRSL1, TMED5, CHD9, SATB2, CLTC, TEAD1, LDLRAD4, QKI, HOXC11, MTDH, PAFAH1B2, APC, PI15, SYNGR2, NIPA2, BCLAF3, ODF2L, CMPK2, ABITRAM, TTC13, MMACHC, MBP, ZFPM2,
ATP2B1, CEBPG, CDON, DCAF17, PPM1F, SH2B3, ARHGAP23, TRNP1, PPP1CB, USP38, ELF2, BPTF, FECH, EPS8, MUC20, SSTR2, TAT, ADAM12, MIER1, LSAMP, LECT2, RBMS1, FOXO1, SHCBP1, MICOS10,
IREB2, SNX4, PEAK1, PABPC1L2B, TMEM168, ERI1, KIF2B, GLRA3, BHLHE41, ENPEP, RABL3, NUBPL, ZDHHC21, PIP5K1A, PDCD4, SNX13, PCDHA12, UBL3, PAPOLG, ARL4C, PCDHA11, PCDHA6, PCDHA13, SEC63, PCDHA5,
PCDHA8, PCDHA9, PCDHA7, RPP14, PCDHA1, PCDHA3, PCDHA2, SCARB2, PCDHA4, PCDHA10, QTMAN, DENND6A, PCDHAC1, OPALIN, CDK14, PCDHAC2, KCTD16, ANKRD34C, TLCD4, SLC10A7, MSL2, ELL2, GPATCH8, KAT6B, SESTD1,
PPM1D, CDKN1B, PPP3CB, KLF12, DDX31, RDH10, CUX1, TCF4, KIF5B, SLC12A2, CTBS, SOX9, AAK1, TOR1AIP2, CAP1, CCBE1, FZD7, STXBP4, ARK2N, USP25, REM2, HACE1, VGLL4, WSB2, TOR1B,
ZC3H6, MYEF2, ADCY2, FAM168B, PRRG1, LTN1, SC5D, TRPC5, OSBPL3, RHOBTB3, CLEC4D, GPBP1, TMEM215, EPHA3, FMR1, NPAS3, ZBTB7A, COLGALT2, SIX1, PTPRD, CBLN1, PANK3, SORT1, BRWD3, SBNO1,
GPHN, GSK3B, CSRNP3, VASH2, ZIC3, SIRPA, MED13L, ZC3H12A, AASS, HIPK3, MYCBP, GPRASP3, IL18R1, LOX, EPS15, KCNJ13, PAPSS2, CCNG2, SFMBT1, HDAC4, TXNIP, TFEC, ARHGEF38, KDM7A, PLAGL1,
CUL5, FAM199X, HAPLN1, SOX11, THSD4, POU2F1, RPS6KA3, SLC30A4, PPM1B, NLGN4Y, ULK2, SPAG9, NRARP, EMP2, IRS2, ARK2C, PLEKHA6, NUP50, DLD, PLPP6, MBD6, SAMD4B, LIFR, MIB1, KIF21B,
BACH2, BACH1, AGPS, SATB1, MCCC2, TGFBR1, ACSL4, DCX, PPARGC1A, YIPF6, GOLGA1, RNF14, TMEM167A, SDC2, HNRNPA2B1, CC2D1B, UBN2, CELSR1, KCMF1, FBXO48, EYA4, LRRC4, TRA2B, NLGN4X, IQGAP1,
UHMK1, OLA1, KPNA3, NTM, NPY2R, PEG3, TOP1, NOVA1, PLEKHG1, LINC03122, TMEM229A, KATNAL1, RNF114, ZXDB, ADGRF2P, TFDP2, OCLN, CCNT2, ZDBF2, SYT1, HYCC1, RAB14, GXYLT1, KLHL28, PABPC5,
PANK1, GARRE1, PITPNM2, SERTAD2, SOCS7, ACOX1, RER1, RIMKLA, CCDC170, AK2, MYSM1, ACVR1C, ITCH, CCDC117, DELE1, PLCL1, CDC50B, IPO7, ATXN3, ZMYM2, MED22, KLHL24, GLIPR2, DYRK2, LTBP2,
ZIC1, SP3, DTNA, GABRA1, KLF3, PJA2, MYO5A, SLC5A1, ARID2, PCBD2, THUMPD3, PBX2, SLAIN2, RBM27, AMOT, MTMR12, MARCHF3, LUC7L3, SAMD8, CYBB, PPARA, MTCL3, HNRNPA3, ZNF518A, STON1,
TARDBP, SRGAP1, NAPEPLD, MYCT1, AGO1, FIGN, NKAIN1, ARID5B, RNF144B, HTR2C, CREB5, POGLUT1, SOX4, GPC6, CLASP1, MEX3A, SYNJ2BP, MTX3, ARHGAP5, BMP3, ATXN7L1, TMEM64, PHKA1, MON2, TRIM67,
PTAR1, STK38L, ZFAND5, EDNRB, CTTNBP2NL, ZFX, BTRC, SLF2, LPP, CXADR, COL4A3, AEBP2, MR1, ERO1B, MTF1, LRATD1, DTWD2, CCDC6, ZNF740, ENAH, MAP3K2, IKZF2, LINC02898, TBC1D12, ATP11A,
STXBP5L, BCL11B, STX17, ATXN7, MID1, FOXN3, SP4, ATG7, RC3H1, EBF1, LMO4, FGD4, PPP1R9A, SYNPO2, MGA, ZNF831, ZNF516, PAPPA, RUNX1, SELENOI, MTMR10, SHISA7, ABHD5, BTG1, NAPB,
ZBTB24, PRKX, GABRB2, STAMBP, ONECUT2, EVC, OPHN1, ZCCHC14, FGF5, GRSF1, PPP1R3B, RBM33, CREBZF, ATXN1, YTHDF3, CNOT6L, PGM2L1, SMAD2, PHLDA1, LCOR, LRRC58, FGF9, DGKE, PURB, MID2,
NFIB, MACROD2, SERBP1, RCOR1, USF3, MARCHF1, BSN, PLAGL2, SEMA5A, SGCD, DUSP19, ENPP1, DCAF10, MAP3K13, CALN1, ATP1B4, EIF4EBP2, TET3, BNC2

Link: http://www.targetscan.org/cgi-bin/targetscan/vert_70/targetscan.cgi?mirg=hsa-miR-3658
